Neuronal acetylcholine receptor alpha-9 (CHRNA9)
Therapeutic Target Database, literature-reported target

Gene: CHRNA9
Synonyms: Nicotinic acetylcholine receptor subunit alpha 9; NACHR alpha 9; CHRNA9
Class: Neurotransmitter receptor
Function: Ionotropic receptor with a probable role in the modulation of auditory stimuli. Agonist binding induces a conformation change that leads to the opening of an ion-conducting channel across the plasma membrane (PubMed:11752216, PubMed:25282151). The channel is permeable to a range of divalent cations including calcium, the influx of which may activate a potassium current which hyperpolarizes the cell membrane (PubMed:11752216, PubMed:25282151). In the ear, this may lead to a reduction in basilar membrane motion, altering the activity of auditory nerve fibers and reducing the range of dynamic hearing. This may protect against acoustic trauma. May also regulate keratinocyte adhesion (PubMed:11021840).

Drugs by highest clinical status
Investigative: [3H]methyllycaconitine (antagonist)
